# NCI-H2291

Organism: Homo sapiens
Source: Harmonizome dataset Sanger Dependency Map Cancer Cell Line Proteomics
Set type: cell line
Association: gene-cell line associations by differential expression of genes across cell lines
Measurement: protein expression by mass spectrometry

cell line derived from Non-Small Cell Lung Carcinoma Metastasis (Cell Model Passports, SIDM00728)

Higher abundance (99):
- GALNS (galactosamine (N-acetyl)-6-sulfatase)
- CRYBG3 (crystallin beta-gamma domain containing 3)
- CACTIN (cactin, spliceosome C complex subunit)
- FAM120A (family with sequence similarity 120 member A)
- DNAJB1 (DnaJ heat shock protein family (Hsp40) member B1)
- RSRC1 (arginine and serine rich coiled-coil 1)
- CDC42BPB (CDC42 binding protein kinase beta)
- SRRM2 (serine/arginine repetitive matrix 2)
- PHF23 (PHD finger protein 23)
- CAST (calpastatin)
- POLE3 (DNA polymerase epsilon 3, accessory subunit)
- LOC105376171
- TIMELESS (timeless circadian regulator)
- OAT (ornithine aminotransferase)
- SP1 (Sp1 transcription factor)
- EEIG2 (EEIG family member 2)
- NELFA (negative elongation factor complex member A)
- C19orf53 (chromosome 19 open reading frame 53)
- NR2C2 (nuclear receptor subfamily 2 group C member 2)
- GMPPB (GDP-mannose pyrophosphorylase B)
- HTRA2 (HtrA serine peptidase 2)
- PLCG2 (phospholipase C gamma 2)
- AKAP8L (A-kinase anchoring protein 8 like)
- ENDOG (endonuclease G)
- OSBPL10 (oxysterol binding protein like 10)
- NUMB (NUMB endocytic adaptor protein)
- MYO6 (myosin VI)
- BARD1 (BRCA1 associated RING domain 1)
- ATP2C1 (ATPase secretory pathway Ca2+ transporting 1)
- PDE12 (phosphodiesterase 12)
- UBE2Q1 (ubiquitin conjugating enzyme E2 Q1)
- SCEL (sciellin)
- LANCL2 (LanC like glutathione S-transferase 2)
- NPC2 (NPC intracellular cholesterol transporter 2)
- UHRF2 (ubiquitin like with PHD and ring finger domains 2)
- MCU (mitochondrial calcium uniporter)
- EPPK1 (epiplakin 1)
- ADGRE5 (adhesion G protein-coupled receptor E5)
- AHNAK2 (AHNAK nucleoprotein 2)
- FSD1 (fibronectin type III and SPRY domain containing 1)
- MGLL (monoglyceride lipase)
- APOLD1 (apolipoprotein L domain containing 1)
- GTPBP10 (GTP binding protein 10)
- PANK4 (pantothenate kinase 4 (inactive))
- HMGA1 (high mobility group AT-hook 1)
- PTRH1 (peptidyl-tRNA hydrolase 1 homolog)
- MRI1 (methylthioribose-1-phosphate isomerase 1)
- ARPC5L (actin related protein 2/3 complex subunit 5 like)
- NPM1 (nucleophosmin 1)
- GPRC5A (G protein-coupled receptor class C group 5 member A)
- SPINT2 (serine peptidase inhibitor, Kunitz type 2)
- OSBPL11 (oxysterol binding protein like 11)
- TUBB4B (tubulin beta 4B class IVb)
- EVPL (envoplakin)
- PET100 (PET100 cytochrome c oxidase chaperone)
- STOM (stomatin)
- CD46 (CD46 molecule)
- ALPG (alkaline phosphatase, germ cell)
- GTF3C2 (general transcription factor IIIC subunit 2)
- SNORA49 (small nucleolar RNA, H/ACA box 49)
- TSPYL1 (TSPY like 1)
- ALCAM (activated leukocyte cell adhesion molecule)
- RAP1GAP2 (RAP1 GTPase activating protein 2)
- MTR (5-methyltetrahydrofolate-homocysteine methyltransferase)
- HACD3 (3-hydroxyacyl-CoA dehydratase 3)
- ANK1 (ankyrin 1)
- EPS8 (EGFR pathway substrate 8, signaling adaptor)
- KRT38 (keratin 38)
- PNKP (polynucleotide kinase 3'-phosphatase)
- RBMS2 (RNA binding motif single stranded interacting protein 2)
- PSAP (prosaposin)
- SLMAP (sarcolemma associated protein)
- TRIP10 (thyroid hormone receptor interactor 10)
- TJP2 (tight junction protein 2)
- FOXK1 (forkhead box K1)
- C11orf68 (chromosome 11 open reading frame 68)
- STRN3 (striatin 3)
- HSCB (HscB mitochondrial iron-sulfur cluster cochaperone)
- AASS (aminoadipate-semialdehyde synthase)
- TES (testin LIM domain protein)
- LOC101929615
- LLPH (LLP homolog, long-term synaptic facilitation factor)
- TAF12 (TATA-box binding protein associated factor 12)
- SLC27A4 (solute carrier family 27 member 4)
- PRIM2 (DNA primase subunit 2)
- SPATS2L (spermatogenesis associated serine rich 2 like)
- KDM1B (lysine demethylase 1B)
- SET (SET nuclear proto-oncogene)
- VGF (VGF nerve growth factor inducible)
- C3 (complement C3)
- MORC2 (MORC family CW-type zinc finger 2)
- SPTB (spectrin beta, erythrocytic)
- MAP7D3 (MAP7 domain containing 3)
- LEO1 (LEO1 component of Paf1/RNA polymerase II complex)
- C1orf116 (chromosome 1 open reading frame 116)
- SURF6 (surfeit 6)
- DPP9 (dipeptidyl peptidase 9)
- ASCC3 (activating signal cointegrator 1 complex subunit 3)
- VPS41 (VPS41 subunit of HOPS complex)

Lower abundance (97):
NDUFAF4, IGHVII-60-1, RP9, RPS27A, CRTAP, LPIN1, ZNF830, NHS, TRMT1L, ABI2, HSPA13, PPIB, COL8A1, AP1G1, AKR1B1, AFG3L2, CLPX, IER3IP1, KMT2D, CSNK2B, S100A4, TUBAL3, APC2, RBMX2, ETS1,
PKHD1, PHGDH, ITPA, COL3A1, WDFY1, WDR62, EIF4E2, GLG1, POLR2G, FNDC3A, REL, TTTY16, NMT2, MRPS21, LOC105373349, DHX8, DNAJC1, CRB2, NAE1, AIFM1, GGH, NMI, NMD3, UTP15, DEDD2,
PTPN2, TXNDC9, RRM1, ERO1B, XRN2, USP47, GRHL2, ARID1B, LOC105377427, GFM2, ZNF512, TMX4, NARS2, NR1I3, HSP90AB3P, ECSIT, DPCD, GOSR2, HSD17B4, PPP6C, RFTN1, SNIP1, PACS1, MT-ATP8, SAR1B,
GTF2H1, MIPEP, IFNGR1, CRTC2, PTPRN2, SP4, RDH10, IFIT5, PSMF1, ACAA2, PFKL, LAGE3, ACOT2, DNPH1, MYCBP2, TCF12, NME4, COPD2, GPAA1, EPHA1, BUD13, FUBP1

Link: https://cellmodelpassports.sanger.ac.uk/passports/SIDM00728
